Transcription factor: TLX1 (T cell leukemia homeobox 1)
Species: Homo sapiens
Database: ChEA3 tissue library, retina
Content: genes co-expressed with the factor in samples of this tissue

Co-expressed genes (300):
HMGB1P32, GGT3P, HTR3A, OR5I1, MTND2P21, RP11-294C11.8, OR52W1, OR4C5, CTD-2132H18.5, AC004381.8, MTND1P11, HNRNPA1P73, OR10G3, PYHIN5P, RP11-60C6.3, TRBV7-3, RP11-15J23.1, SLC36A3, MTCO1P48, AC110926.4, GOLGA6L1, CRTAM, SSX2B, HNRNPA3P4, GALNTL5,
MTND2P24, SFT2D3, NBPF6, FAM221B, HLA-DRB6, CSTL1, RP11-1109M24.14, RP11-536C10.13, OR7E115P, GOLGA6A, HSD3B1, CXorf51B, UBE2L5, PRR30, TRPC6P1, TERB1, OR10H3, CCDC63, AC098614.3, MTND3P2, SSX1, G6PC1, LINC03042, RAB6C-AS1, MTCO1P9,
RPL34P3, LILRB5, KLF17, RP11-88L20.1, OR1L8, AC115115.4, ACSM5, MTND1P14, SLC15A1, POU2AF3, RP11-30P21.2, OR52A1, GOLGA8IP, IGHVII-44-3, CYP2A6, SPATA31A7, AC079325.6, PBOV1, OVCH1, NLRP12, DMBT1L1, MUC2, SCGB2A2, AKAP4, RP11-403F21.4,
BPIFA4P, RP1-223H12.5, KRT126P, RP11-15B24.5, RP11-432M8.5, SPACA7, HRH4, HNRNPA3P11, ADAM2, C1orf105, OR1J1, SPATA31G1, KRTAP6-3, RP11-16E18.1, ANP32D, DDX3P3, KRTAP21-4P, OR4C7P, RP5-905H7.7, PTCHD1, GFRAL, FOXI2, LPAR5, ACSM3, MTND3P25,
GOLGA2P9, CDHR4, DNM1P34, TRPV6, AC015922.5, CFAP97D1, ADAM18, MTND6P2, RPS2P45, AKR1B10P2, RP11-652G5.1, GEMIN6, OR2M7, EXD1, ARGFX, LRRC37A11P, RPS6P20, ANTXRL, MTCO2P9, ZNF479, MTND6P20, OR4A2P, AC092162.2, CYP2A13, C8orf74,
TCAM1P, ERP27, RP11-548K12.2, TBC1D21, SERPINA9, AC005086.2, CLPS, SPMIP11, C11orf40, OTOG, FAM227B, MTND2P33, ASGR2, TSGA13, ABCC6P2, CD300LD, OR4K8P, MTND5P7, RP11-726G23.12, OR10K2, MTND4P26, ZNF345, RP11-526D8.7, APOC4-APOC2, C8A,
MAGEA11, KLK4, CYP3A43, NUTM1, SERPINB4, RP1-130L23.1, LDLRAD1, SIGLEC11, GHRHR, OR4K3, GRID1, MTCYBP3, RAET1E, BEND2, F9, GLULP3, MTND4P24, SPATA31C1, RP11-177B4.1, IZUMO2, SPIN2A, OR7E11P, ADIPOQ, CTD-2613O8.1, TNFSF14,
RP11-169K17.2, MTND4LP17, OR52E8, PRPF19P1, IGHVII-30-43, SPZ1, RP11-226P1.1, POLR1G, SLC7A9, CASP1P2, PIK3R6, KB-1980E6.2, LDHBP1, CFHR5, ZNF440, BTBD7P1, MTND6P10, ALG1L2, FTLP6, AC073657.1, MTCO3P5, RP11-797H7.1, CASP5, CRIPTO3, MS4A1,
RP11-760D2.13, CCR5, AC131263.1, MTND5P19, RP11-654F3.1, GAGE1, MTCO2P17, XXBAC-BPG637J10.3, LL22NC03-80A10.11, AC092933.4, GOLGA6D, TRIM72, RP11-119H12.3, TRBV14, HNRNPA3P2, FKBP4P6, SCUBE2, SOST, MTND3P3, MTCYBP11, RP5-859M6.1, KIR2DS2, RAD9B, DPEP2, MTND4P30,
CH17-132F21.4, RP11-81A1.8, FNDC7, CD200R1L, AC019109.1, NPIPB11, WNT9B, COX6CP15, RP1-190J20.2, USP29, CD1B, RP11-666A1.7, UGT1A7, GRAP2, RP11-189G24.2, MTND2P22, CIROZ, CYP2C18, ICOS, HIGD1AP13, IGHVII-20-3, DEFB129, ALLC, LRRC69, AC016629.7,
MTCO2P1, AC027612.6, RP4-710L4.2, RP11-114G11.3, KLK1, COLEC10, FAM9B, OR11H13P, RP11-1016B18.1, AC107081.1, CTD-3051L14.14, FAM27D1, CTD-2014N11.3, GAGE2A, HSPA8P13, SLC2A9, DMC1, MTND1P18, LPO, FPR2, TPRG1, RP11-163O19.16, MTCO3P42, STOML1, AXDND1,
OR5B1P, LRRC25, FAM182B, NPAP1P2, CAGE1, MTCO2P18, GGT5, MINAR2, PTPN7, LA16C-60G3.7, AC010967.1, TSBP1, PRAMEF20, RP11-344N17.15, MTND4P10, OR4C3, RP11-163O19.10, VN2R3P, HAMP, RP11-492D6.3, CTB-23I7.1, LARP7P4, MTCO3P22, SDR42E2, KRT42P
